# alveolar rhabdomyosarcoma

Organism: Xenopus tropicalis
Source: Alliance of Genome Resources disease annotations
Evidence codes: IEA electronic annotation

A form of RHABDOMYOSARCOMA occurring mainly in adolescents and young adults, affecting muscles of the extremities, trunk, orbital region, etc. It is extremely malignant, metastasizing widely at an early stage. Few cures have been achieved and the prognosis is poor. 'Alveolar' refers to its microscopic appearance simulating the cells of the respiratory alveolus. (Holland et al., Cancer Medicine, 3d ed, p2188)

Associated genes (3):
- pax3 (paired box 3): implicated via orthology, IEA based on PAX3 (Hsa)
- pax7 (paired box 7): implicated via orthology, IEA based on PAX7 (Hsa)
- foxo1 (forkhead box O1): implicated via orthology, IEA based on FOXO1 (Hsa)

Identifier: DOID:4051
Synonyms: alveolar childhood rhabdomyosarcoma; alveolar rhabdomyosarcomas; FOXO1-RELATED CONDITION; pediatric alveolar rhabdomyosarcoma; rhabdomyosarcoma 2; RMS2
Parent terms: is a rhabdomyosarcoma
